embryonic lung development
Rattus norvegicus, Gene Ontology annotations

The process occurring during the embryonic phase whose specific outcome is the progression of the lung over time, from its formation to the mature structure.

Identifier: GO:1990401
Parent terms: is a embryonic organ development
Aspect: biological process
Evidence codes: IEP expression pattern; ISO sequence orthology

Genes annotated directly (3):
- Pdgfa (platelet derived growth factor subunit A): involved in, ISO
- Tbx4 (T-box transcription factor 4): involved in, ISO
- Nkx2-1 (NK2 homeobox 1): involved in, IEP PMID:23894445
